Organism: Homo sapiens
Source: DisGeNET, all sources
Class: Neoplastic Process

Score below 0.1, mostly text-mined (12):
CDH11, CUX1, E2F3, HCLS1, IL2RB, MDM4, MYCN, TCF3, TNFRSF1B, KHSRP, PSIP1, SIGLEC7

Disease: Retinoma
UMLS: C0346396
